GO0009790 embryo development
Rattus norvegicus, miEAA, miRWalk GO mature

microRNAs (15):
rno-miR-212-3p rno-miR-30b-5p rno-miR-130a-3p rno-miR-335 rno-miR-30e-5p rno-miR-132-3p rno-miR-293-5p rno-miR-338-3p rno-miR-21-5p rno-miR-290 rno-miR-382-5p rno-miR-34a-5p rno-miR-29c-3p rno-miR-30a-5p rno-miR-30c-5p
